# Synovial cancer

Organism: Homo sapiens
Source: Enrichr library Rare Diseases AutoRIF Gene Lists
Set type: genes associated with a disease
Resource: https://amp.pharm.mssm.edu/geneshot/

Genes (117):
- PRAME (PRAME nuclear receptor transcriptional regulator)
- CEACAM5 (CEA cell adhesion molecule 5)
- C5 (complement C5)
- SSX2 (SSX family member 2)
- CD14 (CD14 molecule)
- PRC1 (protein regulator of cytokinesis 1)
- HGF (hepatocyte growth factor)
- HMGA2 (high mobility group AT-hook 2)
- IGF1R (insulin like growth factor 1 receptor)
- CIC (capicua transcriptional repressor)
- OAT (ornithine aminotransferase)
- STAT3 (signal transducer and activator of transcription 3)
- SMARCB1 (SWI/SNF related BAF chromatin remodeling complex subunit B1)
- BCR (BCR activator of RhoGEF and GTPase)
- CTAG1B (cancer/testis antigen 1B)
- PALM (paralemmin)
- FLI1 (Fli-1 proto-oncogene, ETS transcription factor)
- OSCAR (osteoclast associated Ig-like receptor)
- MYOD1 (myogenic differentiation 1)
- WT1 (WT1 transcription factor)
- SUZ12 (SUZ12 polycomb repressive complex 2 subunit)
- CRP (C-reactive protein)
- PDGFRB (platelet derived growth factor receptor beta)
- CDKN1A (cyclin dependent kinase inhibitor 1A)
- GAN (gigaxonin)
- PDGFRA (platelet derived growth factor receptor alpha)
- PCNA (proliferating cell nuclear antigen)
- PAX3 (paired box 3)
- PAX7 (paired box 7)
- CSF1R (colony stimulating factor 1 receptor)
- POLE (DNA polymerase epsilon, catalytic subunit)
- NSF (N-ethylmaleimide sensitive factor, vesicle fusing ATPase)
- DUX4 (double homeobox 4)
- CD19 (CD19 molecule)
- COIL (coilin)
- MTOR (mechanistic target of rapamycin kinase)
- CTNNB1 (catenin beta 1)
- HLA-A (major histocompatibility complex, class I, A)
- BCOR (BCL6 corepressor)
- C3 (complement C3)
- EGR1 (early growth response 1)
- MYC (MYC proto-oncogene, bHLH transcription factor)
- FAS (Fas cell surface death receptor)
- TFE3 (transcription factor binding to IGHM enhancer 3)
- CCND1 (cyclin D1)
- SSX3 (SSX family member 3)
- BMI1 (BMI1 proto-oncogene, polycomb ring finger)
- REN (renin)
- POR (cytochrome p450 oxidoreductase)
- NF1 (neurofibromin 1)
- CXCR4 (C-X-C motif chemokine receptor 4)
- CD34 (CD34 molecule)
- MKI67 (marker of proliferation Ki-67)
- ERBB2 (erb-b2 receptor tyrosine kinase 2)
- PTGS2 (prostaglandin-endoperoxide synthase 2)
- FUS (FUS DNA/RNA binding protein)
- FGF2 (fibroblast growth factor 2)
- C6 (complement C6)
- FOXP3 (forkhead box P3)
- STAT6 (signal transducer and activator of transcription 6)
- MDM2 (MDM2 proto-oncogene)
- SRC (SRC proto-oncogene, non-receptor tyrosine kinase)
- NODAL (nodal growth differentiation factor)
- MAL (mal, T cell differentiation protein (MAL blood group))
- CD163 (CD163 molecule)
- EZH2 (enhancer of zeste 2 polycomb repressive complex 2 subunit)
- CDKN2A (cyclin dependent kinase inhibitor 2A)
- BAX (BCL2 associated X, apoptosis regulator)
- EFS (embryonal Fyn-associated substrate)
- STS (steroid sulfatase)
- APC (APC regulator of Wnt signaling pathway)
- EGFR (epidermal growth factor receptor)
- TLE1 (TLE family member 1, transcriptional corepressor)
- CD68 (CD68 molecule)
- DDIT3 (DNA damage inducible transcript 3)
- SSX4 (SSX family member 4)
- CASP3 (caspase 3)
- PTEN (phosphatase and tensin homolog)
- C7 (complement C7)
- BIRC5 (baculoviral IAP repeat containing 5)
- ICAM1 (intercellular adhesion molecule 1)
- PDGFB (platelet derived growth factor subunit B)
- CAD (carbamoyl-phosphate synthetase 2, aspartate transcarbamylase, and dihydroorotase)
- C2 (complement C2)
- CHI3L1 (chitinase 3 like 1)
- SOX10 (SRY-box transcription factor 10)
- KIT (KIT proto-oncogene, receptor tyrosine kinase)
- ALK (ALK receptor tyrosine kinase)
- FZD10 (frizzled class receptor 10)
- CD99 (CD99 molecule (Xg blood group))
- EWSR1 (EWS RNA binding protein 1)
- CD4 (CD4 molecule)
- CCK (cholecystokinin)
- SMARCA4 (SWI/SNF related BAF chromatin remodeling complex subunit ATPase 4)
- SSX2IP (SSX family member 2 interacting protein)
- PDCD1 (programmed cell death 1)
- AFP (alpha fetoprotein)
- MOS (MOS proto-oncogene, serine/threonine kinase)
- ANO1 (anoctamin 1)
- TNF (tumor necrosis factor)
- CSF1 (colony stimulating factor 1)
- BAD (BCL2 associated agonist of cell death)
- IL17C (interleukin 17C)
- MAGEA1 (MAGE family member A1)
- BCL2 (BCL2 apoptosis regulator)
- SSX1 (SSX family member 1)
- MMP9 (matrix metallopeptidase 9)
- CD44 (CD44 molecule (IN blood group))
- RHO (rhodopsin)
- CCS (copper chaperone for superoxide dismutase)
- TTPA (alpha tocopherol transfer protein)
- SOX2 (SRY-box transcription factor 2)
- ERG (ETS transcription factor ERG)
- CCNB3 (cyclin B3)
- MAGEA3 (MAGE family member A3)
- SS18 (SS18 subunit of BAF chromatin remodeling complex)
- TP53 (tumor protein p53)
